Organism: Homo sapiens
Source: SMPDB, Enrichment Map gene sets

Genes (30):
ADRA1A, ATP1A1, ATP1A2, ATP1A3, ATP1A4, ATP1B1, ATP1B2, ATP1B3, ATP1B4, CACNA1A, CACNA2D2, CACNB1, CHRNA4, CHRNB2, DRD1, FXYD2, GRIN1, GRIN2A, GRIN3A, HTR1A, KCND2, KCNIP2, OPRM1, PCSK2, POMC,
SCN10A, SCN1B, SLC6A2, SLC6A3, SLC6A4

Pathway: Chloroprocaine Action Pathway
Identifier: SMP0000394
